Organism: Homo sapiens
Source: Enrichr library DepMap CRISPR GeneDependency CellLines 2023
Set type: genes whose CRISPR knockout reduces the fitness of a cancer cell line
Resource: https://depmap.org/

Genes (633):
EP300, UQCRQ, PLAGL2, PAK2, MGAT2, MGAT1, CHD7, DICER1, MOGS, ERAL1, SMPD4, OVGP1, VAC14, SERF2, CA5A, ERCC4, KLHL6, ACSL4, GTPBP8, ATP5ME, CD79B, SKIC3, NDUFC1, SCYL1, MBTPS2,
DLST, TADA2B, SLC2A1, CHCHD3, LDLRAP1, ORC3, SYK, OR1E2, DIS3L, ZFAT, MRPL58, MED19, SLC16A1, DNLZ, RER1, AVEN, SUCLA2, DARS2, NDUFS2, THAP5, VPS36, CIRSR, MRPS9, VPS39, ZDHHC19,
DRAP1, MCMBP, MED13, CDC42SE1, GFM1, MYG1, DHODH, CD81, FANCL, MRPL15, KAT7, RCOR1, LIPT1, SSH2, ATP5MG, EGLN2, COX5B, DOCK2, CNN2, ANKRD52, SUZ12, NGRN, SLC38A1, COG4, FOXO1,
UQCR10, CYB561A3, PCNP, SEPSECS, RFK, PET117, PRKAG1, MTG1, TAFAZZIN, ARID2, CACYBP, DROSHA, IGLON5, UBE2G2, MRPL50, FLI1, PPP1R1A, MBNL1, RAB18, PPA2, PCGF3, UQCC2, PTP4A2, SLC31A1, TAF6L,
PAX5, AARS2, NSMCE1, CLCC1, FANCA, RC3H1, TKT, CCDC137, INHBE, RCC1L, STT3B, POLR2M, JTB, VCF2, GNB1, TIMM8A, MRPL9, LSM12, CFAP410, PCNT, LIAS, SINHCAF, AVPR1A, MAPK14, MRPL18,
PMM2, EBF1, GET4, COX14, KCTD5, EMC6, ZBTB39, CD19, POU2AF1, SLC25A26, CLUH, CAD, TMX2, KDSR, SLC3A2, MDM4, MIX23, COX4I1, NUP37, UMPS, MRPS26, MTF1, STEEP1, DDX28, PRPF39,
MRPL14, VPS26A, NDUFA10, IBA57, UBR5, FAF2, BRD7, AKT2, PTCD1, KGD4, MTCH2, MRM2, CHTF8, TRNAU1AP, MT2A, NASP, NDUFAF3, MRPS15, NDUFV2, TBL1XR1, COX6B1, ICMT, CORO6, VTI1B, MRPL2,
SLX9, LRP8, SETDB1, FLCN, EMC4, MTRF1L, SRM, ATXN2L, UBE2V1, RABIF, LRP10, OR1D5, HMBS, H3-3B, CRYGD, CYP27B1, ZMYND8, HCCS, RANBP1, MEN1, FRG2C, LIG3, METTL15, TMEM161B, HDAC1,
SEC31A, SLC7A5, VPS52, HTRA2, NSMCE4A, NAMPT, WARS2, NMNAT1, MRPS18B, CD79A, NCKAP1L, TRIM61, MRPS31, GPAT2, SIGLEC11, ZNF217, FOXRED1, G6PD, COA6, PGM3, NSUN4, BAP1, PGP, HOXC10, CLEC18B,
FH, SKIC2, HSD17B10, FAAP100, GADD45GIP1, FPGS, TRAPPC13, ATP1B3, OR4C46, DPH2, SCAF4, NDUFS7, SLC35A2, MRPS28, RELA, FANCE, BRIP1, IMMT, SCAF1, FANCD2, UGP2, NPEPPS, STAMBP, PRCC, VPS16,
EIF4E2, UNC50, TMX1, IDH3A, YIPF3, COX18, EHMT2, NDUFB4, IGF2BP3, XRCC2, GART, MRPL24, RNASEH2A, SLC25A38, C9orf78, TYRO3, SUCLG1, PRAMEF20, CLPB, USP34, MRPL17, DPM2, SFXN1, NAA35, DLD,
SDHAF2, NDUFB11, PARS2, MRPL40, LARS2, RBSN, ENO1, COQ3, MRPL20, MED16, RRAGC, ARID1A, UQCRB, CARM1, VPS54, RPRD1B, EIF3K, COA5, MED24, FZR1, CYC1, TMEM201, MRPL23, LDB1, TCF3,
MRPL12, GNAI2, MAN1A2, GDI2, RPP25L, GPI, ELOF1, RAB6A, PDSS1, FANCI, TUFM, DCPS, TPK1, WDR59, COASY, PQBP1, UBA5, KRTAP5-1, SERINC4, APC, VPS45, EIF3L, WDR48, BARD1, AURKAIP1,
PC, OXSM, HIGD2A, TFB1M, ZNF532, ATIC, MTRFR, FBXO7, MSL1, MEF2B, MRPL46, COX6C, MRPL3, COX10, TUBE1, MRPS25, UROS, RGP1, OLFML3, MBD2, TEDC1, LAMTOR1, UBE2T, PEX1, TRIR,
CEP43, KRTAP10-9, SMS, HEMK2, CCNT1, LIG1, BRI3, COIL, LYPLA1, PIK3CD, ALAD, RFWD3, OR7G2, HNRNPA1, PARL, SLC7A1, GP1BB, AIP, YPEL1, ZNHIT1, COA7, OR7D4, TADA2A, MEAF6, RDH5,
ZNF644, TCF12, MICOS10, FANCC, PRKAA1, SLC20A1, RNF121, TOMM70, SUPT7L, RICTOR, PPIH, UFM1, MRE11, KPNA2, PDCL, PTDSS1, AGAP2, FASTKD5, INTS14, ARF6, MRPS2, IPPK, ELOA, NDUFA2, SSBP3,
NUP188, GLRX5, TACO1, HARS2, PDSS2, TIMM17A, C17orf58, REEP4, UTP14A, SLC25A51, TADA1, OGA, MED23, MDM2, SPATA31A7, KIAA2013, MRPS6, MARCHF5, BCL6, QRSL1, MRPL48, NDUFS3, THOC6, PFAS, DPY30,
NDUFS1, TMEM147, NDUFB2, RARS2, HNRNPR, SEPHS2, CEPT1, METTL17, CCND3, PSTK, LRRC37A3, NDUFB6, TNNT2, PDCD6, JAZF1, CPOX, STARD7, PTBP1, KRABD5, EMC1, IFITM2, GMNN, FBLIM1, PI4KB, CACNB3,
VOPP1, BCS1L, TADA3, GLS, CIT, RAC3, PYM1, MMGT1, SP1, BRD2, MRPL16, CCNC, POT1, COQ7, CXCL2, DMRTC2, CHM, ARMH3, MED15, ZNF143, DYRK1A, KDM8, SNRPA, YPEL3, WDR26,
MS4A15, EIPR1, TTC7A, TAF13, PPCDC, ATP8B3, ZBTB2, ALAS1, TOX4, KATNB1, EED, GALE, USP18, MICOS13, TOX, C1QBP, RHOA, PRKRIP1, MRPL19, EFR3A, SDHB, PRUNE1, RPUSD3, KRTAP5-3, CNOT11,
HEATR3, MTX2, MRPS7, COXFA4, DCLRE1A, ZRANB2, ISCA1, CDK6, RAC2, NDUFA1, FANCG, TBC1D20, POLG, NSRP1, YWHAG, TRMT61A, ELMO1, COQ2, FARS2, SYNCRIP, PABIR1, COG7, FAM50A, SMARCA4, MIOS,
DMXL1, HCN2, GANAB, GCSH, MARCHF9, ERCC1, GPATCH1, RAB13, BRPF1, ADAT3, UQCC3, HNRNPA1L2, RHOH, DPH1, SUOX, SETD2, CDS2, MRPL28, CPAMD8, COX15, MAPKAP1, MRPS27, ATP23, SASH3, ZNF273,
SLC4A7, FANCM, TWNK, MAP1LC3B, CHKA, GJA3, COA3, NDUFB8, COX11, LEO1, YJEFN3, EZH2, UFL1, NDUFA8, ADSS2, RNASEH2C, NDUFA6, YME1L1, ZNF658, MUC20, AK2, SLC25A5, FNIP1, CCDC47, NDUFV1,
NFU1, MBTD1, BCL2, CUL7, EARS2, LAMTOR4, NME2, RAB7A, RRAGA, LDLR, HNRNPF, GET1, MRPL13, TRUB2, HNRNPA3, MTHFD1, TAF11, PIK3R1, NEK1, PRDM10, DHX29, SLC4A5, RPUSD4, CAMLG, PHF12,
WASHC2C, PPCS, CASC3, TRMT10C, BRMS1, SLC25A1, MRPS35, POLG2, FDFT1, ESRRA, RTRAF, SLC6A8, RCE1, COG5, KLF7, OR4D9, TMEM41B, BTAF1, ALG8, TAF5L, PITRM1, CMIP, RNF40, DHX35, KMT2B,
SDHA, MRPL47, DOLK, OR10C1, ARHGEF5, MED10, LENG8, FBXO11

Set: SU-DHL-4
